Buthus paris: curated Gene Ontology annotations
Source: UniProt-GOA
Evidence codes: EXP inferred from experiment

extracellular region (cellular component, GO:0005576)
- P0DL46 (Potassium channel toxin alpha-KTx 16.9): located in, EXP PMID:23523531
- P0DL44 (Potassium channel toxin alpha-KTx 3.17): located in, EXP PMID:23523531
- P0DL45 (Potassium channel toxin alpha-KTx 16.8): located in, EXP PMID:23523531
